# mitral valve formation

Organism: Gallus gallus
Source: Gene Ontology annotations
Aspect: biological process
Evidence codes: IEA electronic annotation

The developmental process pertaining to the initial formation of the mitral valve from unspecified parts. This process begins with the specific processes that contribute to the appearance of the discrete structure and ends when the structural rudiment is recognizable.

Genes annotated directly (2):
- ZFPM1 (zinc finger protein, FOG family member 1): involved in, IEA
- NOTCH1 (notch 1): involved in, IEA

Identifier: GO:0003192
Parent terms: is a atrioventricular valve formation; part of mitral valve morphogenesis
